stretch-activated, monoatomic cation-selective, calcium channel activity
Rattus norvegicus, Gene Ontology annotations

Enables the transmembrane transfer of a calcium ion by a channel that opens in response to a mechanical stress in the form of stretching.

Identifier: GO:0015275
Parent terms: is a calcium channel activity; is a mechanosensitive monoatomic cation channel activity
Aspect: molecular function
Evidence codes: IEA electronic annotation; ISO sequence orthology

Genes annotated directly (1):
- Trpv4 (transient receptor potential cation channel, subfamily V, member 4): enables, IEA; ISO
